adult olfactory receptor neuron Ir64a
Drosophila melanogaster, FlyBase phenotype annotations (phenotypic class, or the anatomical structure affected)

Bilateral olfactory receptor neuron that expresses the ionotropic glutamate receptor (Ir) 64a and the co-receptor Ir8a (Benton et al., 2025). There are two subtypes, one that innervates the DC4 glomerulus and one that innervates DP1m (Ai et al., 2010). Its dendrite transduces signals from a grooved sensillum of chamber III of the sacculus (Shanbhag et al., 1995).

Identifier: FBbt:00110019
Synonyms: ionotropic receptor neuron Ir64a; ORN (Dp1m); ORN Ir64a
Parent terms: is a bilateral antennal lobe receptor neuron; is a antennal olfactory receptor neuron of grooved sensillum of sacculus

Genes whose perturbation gives this phenotype (2):
- kug (kugelei): kug<N103-2> PMID:39055932
- Ir8a (Ionotropic receptor 8a): Ir8a<1> (decreased number) PMID:38832356
